# MP:0004008 abnormal GABA-mediated receptor currents

Organism: Mus musculus
Source: Enrichr library MGI Mammalian Phenotype 2017
Set type: genes associated with a phenotype

Genes (13):
- Ca7 (carbonic anhydrase 7)
- Chrna7 (cholinergic receptor, nicotinic, alpha polypeptide 7)
- Gabra1 (gamma-aminobutyric acid type A receptor subunit alpha 1)
- Gabra2 (gamma-aminobutyric acid type A receptor subunit alpha 2)
- Gabra4 (gamma-aminobutyric acid type A receptor subunit alpha 4)
- Gabra5 (gamma-aminobutyric acid type A receptor subunit alpha 5)
- Gabrb2 (gamma-aminobutyric acid type A receptor subunit beta 2)
- Gabrb3 (GABRB3, gamma-aminobutyric acid type A receptor subunit beta 3)
- Gabrg2 (gamma-aminobutyric acid type A receptor, subunit gamma 2)
- Grid2 (glutamate receptor, ionotropic, delta 2)
- Scn1a (sodium channel, voltage-gated, type I, alpha)
- Slc6a1 (solute carrier family 6 (neurotransmitter transporter, GABA), member 1)
- Stx1b (syntaxin 1B)
